DL-Stearoylcarnitine chloride
Homo sapiens, Probes & Drugs

Targets (9):
- GMNN (geminin DNA replication inhibitor): biochemical pActivity 5.0
- MAPK1 (mitogen-activated protein kinase 1): biochemical pActivity 4.6
- NFO: biochemical pActivity 4.65
- PMP22 (peripheral myelin protein 22): biochemical pActivity 4.57
- MAPT (microtubule associated protein tau): biochemical pActivity 5.2
- GLA (galactosidase alpha): biochemical pActivity 5.0
- LMNA (lamin A/C): biochemical pActivity 4.88
- FTL (ferritin light chain): biochemical pActivity 4.85
- NPSR1 (neuropeptide S receptor 1): biochemical pActivity 5.5
